Organism: Homo sapiens
Source: Gene Ontology annotations
Aspect: cellular component
Evidence codes: IDA direct assay; IEA electronic annotation; IPI physical interaction

Genes annotated directly (6):
- ATP12A: part of, IEA
- CHP1 (calcineurin like EF-hand protein 1): part of, IPI PMID:34108458; IPI PMID:35613257; IEA
- CHP2 (calcineurin like EF-hand protein 2): part of, IPI PMID:31912575; IEA
- SLC9A1 (solute carrier family 9 member A1): part of, IDA PMID:24840010; IPI PMID:30287853; IPI PMID:31912575; IPI PMID:34108458
- SLC9A3 (solute carrier family 9 member A3): part of, IPI PMID:35613257
- TESC (tescalcin): part of, IPI PMID:30287853

Further genes annotated to more specific terms (47):
ABCC8, ABCC9, ATP1A1, ATP1A2, ATP1A3, ATP1A4, ATP1B1, ATP1B2, ATP1B3, ATP1B4, ATP2A2, ATP4B, ATP6AP1, ATP6AP2, ATP6V0A1, ATP6V0A2, ATP6V0A4, ATP6V0B, ATP6V0C, ATP6V0D1, ATP6V0D2, ATP6V0E1, ATP6V0E2, ATP6V1A, ATP6V1B1,
ATP6V1B2, ATP6V1C1, ATP6V1C2, ATP6V1D, ATP6V1E1, ATP6V1E2, ATP6V1F, ATP6V1G1, ATP6V1G2, ATP6V1G3, ATP6V1H, FXYD1, FXYD2, FXYD3, FXYD4, KCNJ8, PLN, RNASEK, SPAAR, TCIRG1, VMA12, VMA22

GO term: cation-transporting ATPase complex
Protein complex that carries out the reaction: ATP + H2O + cation(out) = ADP + phosphate + cation(in).
Identifier: GO:0090533
Parent terms: is a ATPase dependent transmembrane transport complex
Child terms with annotated genes: potassium:proton exchanging ATPase complex (1); sodium:potassium-exchanging ATPase complex (13); potassium ion-transporting ATPase complex (3); proton-transporting V-type ATPase complex (29); calcium ion-transporting ATPase complex (2)
